nerve growth factor production
Macaca mulatta, Gene Ontology annotations

The appearance of nerve growth factor (NGF) due to biosynthesis or secretion by cells in a neuron's target field, resulting in an increase in its intracellular or extracellular levels.

Identifier: GO:0032902
Synonyms: beta-nerve growth factor production; NGF production
Parent terms: is a neurotrophin production
Aspect: biological process
Evidence codes: IEA electronic annotation

Genes annotated directly (2):
- FURIN (furin, paired basic amino acid cleaving enzyme): involved in, IEA
- SNRPA1 (small nuclear ribonucleoprotein polypeptide A'): involved in, IEA
